Compound: PD179067
Species: Homo sapiens
Database: Probes & Drugs

Targets (8):
- CYP1A2 (cytochrome P450 family 1 subfamily A member 2): biochemical pActivity 5.1
- CYP3A4 (cytochrome P450 family 3 subfamily A member 4): biochemical pActivity 5.1
- SLC6A3 (solute carrier family 6 member 3): cellular pActivity 7.5
- CYP2C9 (cytochrome P450 family 2 subfamily C member 9): biochemical pActivity 5.1
- SLC6A2 (solute carrier family 6 member 2): cellular pActivity 7.9
- CYP2D6 (cytochrome P450 family 2 subfamily D member 6 (gene/pseudogene)): biochemical pActivity 5.1
- SLC6A4 (solute carrier family 6 member 4): cellular pActivity 9.5
- CYP2C19 (cytochrome P450 family 2 subfamily C member 19): biochemical pActivity 5.1
